# Atf2

Organism: Mus musculus
Source: miEAA, TransmiR Transcription factors precursor

microRNAs (47):
mmu-mir-1192 mmu-mir-12191 mmu-mir-12197 mmu-mir-148b mmu-mir-1943 mmu-mir-199a-2 mmu-mir-214 mmu-mir-218-2 mmu-mir-3084-1 mmu-mir-3084-2 mmu-mir-3089 mmu-mir-345 mmu-mir-3473e mmu-mir-5620 mmu-mir-598 mmu-mir-6239 mmu-mir-6371 mmu-mir-6539 mmu-mir-6541 mmu-mir-664 mmu-mir-6900 mmu-mir-6905 mmu-mir-6916 mmu-mir-6926 mmu-mir-6928
mmu-mir-6956 mmu-mir-6967-1 mmu-mir-6967-2 mmu-mir-6984 mmu-mir-6987 mmu-mir-7002 mmu-mir-701 mmu-mir-702 mmu-mir-7037 mmu-mir-7042 mmu-mir-7052 mmu-mir-7054 mmu-mir-7070 mmu-mir-7079 mmu-mir-709 mmu-mir-7237 mmu-mir-760 mmu-mir-7646 mmu-mir-7670 mmu-mir-7678 mmu-mir-8098 mmu-mir-8101
